Organism: Rattus norvegicus
Source: Rat Genome Database disease ontology annotations
Evidence codes: ISO sequence orthology

Genes annotated directly (1):
- Tmem67 (transmembrane protein 67): ISO from OMIM; ISO from ClinVar PMID:17160906; ISO PMID:19508969; 1 more

Disease: nephronophthisis 11
A nephronophthisis that has material basis in homozygous or compound heterozygous mutation in the TMEM67 gene on chromosome 8q22.1.
Identifier: DOID:0111118
Synonyms: NPHP11
Parent terms: is a nephronophthisis
